ZNF674 (zinc finger protein 674)
Homo sapiens, ChEA3 tissue library, other lower GI

Content: genes co-expressed with the factor in samples of this tissue

Co-expressed genes (300):
DNAL1, NEMF, ZNF546, CEP162, ZNF566, PGBD4, SPEF2, ZNF791, KIF3A, ZNF506, TMEM192, ZNF383, PRP4K, TSGA10, SPATA17, TMEM161B, AK9, CRYZL1, IFT88, SENP8, ZNF430, LYRM7, ZNF529, MPV17L, TAF1D,
LLPH, GTF2IP1, CCDC112, FAM227A, RNPC3, ALG11, EDRF1, MDM2, ZNF713, ABRAXAS1, FAM221A, PPIG, ARID4B, SENP7, YIPF4, CA5A, ZNF283, ZNF844, ARMC2, ICA1L, ANKRD26, PPIAL4G, FCF1, DNAAF11, FRA10AC1,
AHI1, AFG2A, DRC8, LCTL, CCDC146, TADA2A, ZNF701, LARP7, KRR1, ZNF570, TRMT9B, RBM25, KLB, RBM20, ATXN3, PPP2R3C, AK7, ZNHIT6, ODF2L, UTP15, RSBN1L, USP8, ZNF470, USP49, RNF115,
DGKE, EPPIN, ANKRD45, ZNF396, ZC3H8, CEP290, GPATCH2, SMIM14, ZNF431, ZNF605, NEK5, GLB1L3, CRPPA, CD200, LRRC69, GABPB2, MTDH, ZNF615, RSPH4A, SGO2, SEPTIN7P2, ZNF347, EXOC1, TTC16, SRGAP3,
GPALPP1, NUDT6, SCAI, ST8SIA1, STK33, ZNF483, ZNF273, CCDC39, COX18, EFCAB11, RSKR, CBX3, TSLIG2, ZNF100, SANBR, ZNF268, CFAP221, MYLK3, MTA3, ZNF611, ZNF876P, NANOG, RASEF, FAM161A, HSPA4L,
DCDC2, ANKRD12, RSPH3, SLC25A33, ARB2A, NPHP1, ST8SIA5, YTHDC1, MEIOC, MT-ND4L, PPP5D1P, TRAPPC2, CFAP47, CSPP1, LRGUK, OMG, CA5B, MNS1, PRRG4, XPNPEP3, CCDC30, ZNF200, ZNF440, TRIM72, SRSF12,
CFAP251, PTGR2, ZNF790, NPAS3, ATAD5, ARL17B, ZBTB8A, PTPN2, ZNF234, CTD-2521M24.4, MAGI1, DMAC2L, ZNF557, BDP1, RPGR, ZNF891, CENPC, CCAR1, ZNF626, MAK, IFT54, LCA5L, ARID4A, ZNF527, ENKUR,
BBOF1, KIN, C15orf40, NAA15, MCF2L2, SREK1, CFAP44, ZNF793, TYW5, CCDC66, DNAI7, ZNF382, AC074141.3, DNAAF10, DNAH12, ZNF429, CADM1, SEC62, ZNF726, ZNF26, TOGARAM2, DUSP28, PLIN5, SLTM, CEP126,
MAP3K19, LRRC74B, PRPF38B, TTLL7, TMEM67, GTPBP10, ZNF600, PDE12, NME7, CFAP43, ZNF675, DNAH9, RPS15AP10, FAM133B, RPAP3, HYKK, EXPH5, CEBPZ, RP11-111M22.2, ZNF101, ZC3H13, DNAAF1, AFF2, ZMAT1, CENPL,
IFT74, NKAPD1, ARMC3, SCAND2P, EFCAB10, SDCCAG8, LRRC49, ZNF439, SPAG17, DCDC1, MAP3K13, KCTD6, ZNF684, CTD-2245F17.3, ZNF595, RP5-1198O20.5, DYNC2I1, EPC1, DDX50P1, CCDC148, CEBPZOS, TBC1D30, GTF2E1, CEP295, DENND2C,
GIN1, TEC, L2HGDH, ACBD7, DRC9, FRRS1L, U2SURP, MECOM, CEP83, PIGM, CSPG4P12, AGO3, CEP76, CTD-2192J16.17, WDR12, GRIK2, ARGLU1, LRRC34, RAD51D, PPM1K, HMGB1P5, MTREX, DNAAF4, VASH2, ZNF677,
KIF27, LSM8, MTO1, ZNF714, IFT81, EFCAB12, CFAP65, MDM4, FRMPD2, CNTLN, ADAT2, MOK, DPPA4, DHFR2, DDX46, KIR3DX1, ZNF257, LETM2, ZNF573, ZNF616, FOXA2, LRRC57, HINT3, VWA3A, SRARP
